# endolysosome

Organism: Homo sapiens
Source: Harmonizome dataset COMPARTMENTS Text-mining Protein Localization Evidence Scores
Set type: cellular component
Association: protein-cellular component associations from automated text-mining of biomedical literature
Measurement: association by text-mining

An transient hybrid organelle formed by fusion of a late endosome with a lysosome, and in which active degradation takes place. (Gene Ontology, GO_0036019)

Genes (189):
TPCN2, TPCN1, UNC93B1, TLR9, TLR7, LAMP1, MCOLN1, CTSE, CTSS, CNPY3, TLR3, CTSD, FIG4, VPS8, VAC14, SMPD1, TLR8, MGRN1, MCOLN2, TMEM106B, CBLN2, PIKFYVE, PIK3C3, ABCA2, B3GNT3,
VPS41, HLA-B, WNK2, M6PR, CDKL3, EEA1, CTSL, TLR1, CBLN1, ABCA5, NPC1, TLR6, CC2D1A, CTSB, MARCHF4, GPR143, DNAJC13, MYD88, LRRK2, BST2, TMEM127, ATP12A, ATP4A, SLC15A4, GRN,
VPS39, CCZ1B, CCZ1, KIF25, RAB29, UBXN6, CD4, IFI30, CBLN4, ALS2, CD1D, LY96, TANC1, FLOT2, CSNK1A1, TLR2, MTMR2, TLR4, CBLN3, NEK4, TBC1D15, CDX1, LAMP2, DAPK2, PRNP,
NPC2, SKAP2, PRKN, CTSK, SLC15A3, AHRR, IFITM3, NVL, FYCO1, EGOT, TSG101, VTI1B, FCGRT, IRGM, SBF2, GBA1, RNF115, RAB4B, ZC3HAV1, SCP2, YIPF1, IRF7, ATP6V0A1, DNAH8, ABCB6,
MCOLN3, ZFYVE26, CD209, MARCHF8, VPS16, HSPA4, H3C8, H3C7, H3C4, H3C2, H3C11, H3C12, CRYBA1, CD63, SGMS1, CHMP4B, STAMBP, MARCHF1, PFN4, FUT3, KIF21A, NOTCH1, PANX2, PFN2, SH3KBP1,
AGO2, TF, VPS35, GPR55, VPS18, RAB5C, PDCD6IP, SNX6, FURIN, UBE2N, TICAM1, H3C6, PFN1, H3C10, H3C3, COMMD1, MRC1, GRID2, RHOB, ABCB9, PI3, PPP1R8, MTM1, H3C1, UMPS,
HMGB1, EGFR, TPD52, PITPNM1, CD86, CD164, PSAP, RAB7A, CTSV, RIGI, PPT1, CPD, ARF6, BECN1, BNIP3L, CHM, NSF, PRDM1, CST7, IL1B, ATP6V0C, PCDH11Y, PTPRA, APOL1, KIF20A,
PCDH11X, PTPRB, NEDD4, HNRNPM, GNPTAB, YBX3, GRAP2, VPS25, MTOR, CD38, MON1A, TRPM3, PCBP1, CTSZ
